Organism: Saccharomyces cerevisiae
Source: Enrichr library PPI Hub Proteins
Set type: proteins that physically interact with the named protein or belong to its complex
Resource: http://amp.pharm.mssm.edu/X2K

Genes (147):
- URA2 (bifunctional carbamoylphosphate synthetase/aspartate transcarbamylase)
- SAR1 (Arf family GTPase SAR1)
- STE23 (metalloendopeptidase)
- SSB1 (Hsp70 family ATPase SSB1)
- CPK32
- SPT6 (chromatin-remodeling histone chaperone SPT6)
- TAF14 (TATA-binding protein-associated factor TAF14)
- RPS4A (40S ribosomal protein eS4 RPS4A)
- TBF1 (Tbf1p)
- RPL20A (60S ribosomal protein eL20 RPL20A)
- RSC4 (Rsc4p)
- RPD3 (histone deacetylase RPD3)
- TAF1 (histone acetyltransferase)
- SAP30 (Sap30p)
- SSA2 (Hsp70 family chaperone SSA2)
- HSP82 (Hsp90 family chaperone HSP82)
- RPS0B (40S ribosomal protein uS2 RPS0B)
- NAP1 (histone chaperone NAP1)
- ARP5 (actin-related protein ARP5)
- PHO23 (Pho23p)
- MET10 (sulfite reductase subunit alpha)
- PDR1 (drug-responsive transcription factor PDR1)
- HTA1 (histone H2A)
- NHP10 (Nhp10p)
- TFC4 (transcription factor TFIIIC subunit TFC4)
- SNF11 (Snf11p)
- TAF5 (chromatin modification protein)
- IXR1 (DNA-binding transcription repressor IXR1)
- CKB1 (casein kinase 2 regulatory subunit CKB1)
- VMA2 (H(+)-transporting V1 sector ATPase subunit B)
- TPK2 (cAMP-dependent protein kinase catalytic subunit TPK2)
- VHR1 (Vhr1p)
- LSM1 (Lsm1p)
- RSC9 (Rsc9p)
- TOP1 (DNA topoisomerase 1)
- RTT102 (Rtt102p)
- RPL35A (60S ribosomal protein uL29 RPL35A)
- EAF5 (Eaf5p)
- SNF2 (SWI/SNF catalytic subunit SNF2)
- RFC1 (replication factor C subunit 1)
- NHP6A (high-mobility group nucleosome-binding protein)
- ESA1 (NuA4 histone acetyltransferase complex catalytic subunit ESA1)
- ISW2 (DNA translocase)
- POL2 (DNA polymerase epsilon catalytic subunit)
- MSN2 (stress-responsive transcriptional activator MSN2)
- VIP1 (inositol polyphosphate kinase VIP1)
- RPL16A (60S ribosomal protein uL13 RPL16A)
- SFH1 (Sfh1p)
- DEP1 (Rpd3L histone deacetylase complex subunit DEP1)
- RSC58 (Rsc58p)
- RTG1 (Rtg1p)
- DMA1 (ubiquitin-conjugating protein DMA1)
- ARP9 (Arp9p)
- NET1 (Net1p)
- NTF2 (Ran GTPase-binding protein NTF2)
- CKA1 (casein kinase 2 catalytic subunit CKA1)
- YAF9 (YEATS domain-containing protein YAF9)
- RSC6 (Rsc6p)
- RSC1 (RSC subunit protein RSC1)
- ACT1 (actin)
- RSC8 (Rsc8p)
- RPL33A (60S ribosomal protein eL33 RPL33A)
- SRL3 (DNA-binding protein SRL3)
- TAO3 (Tao3p)
- RPL17A (60S ribosomal protein uL22 RPL17A)
- SDS3 (Sds3p)
- ISW1 (chromatin-remodeling ATPase ISW1)
- NCR1 (sphingolipid transporter)
- RAD50 (MRX complex DNA-binding subunit)
- RPL8A (60S ribosomal protein eL8 RPL8A)
- LHP1 (tRNA maturation protein LHP1)
- UME6 (DNA-binding transcriptional regulator UME6)
- SIN3 (transcriptional regulator SIN3)
- ARP8 (Arp8p)
- RFA1 (replication factor A subunit protein RFA1)
- SWP82 (Swp82p)
- RXT3 (Rxt3p)
- RRP8 (25S rRNA (adenine645-N1)-methyltransferase)
- RPC37 (DNA-directed RNA polymerase III subunit C37)
- EAF1 (Eaf1p)
- TEF1 (translation elongation factor EF-1 alpha)
- RVB1 (RuvB family ATP-dependent DNA helicase pontin)
- IES1 (Ies1p)
- MOT1 (DNA-binding ATPase)
- NDI1 (NADH-ubiquinone reductase (H(+)-translocating) NDI1)
- STM1 (Stm1p)
- KAP114 (karyopherin KAP114)
- ITC1 (Itc1p)
- SOH1 (mediator complex subunit SOH1)
- SEC2 (guanine nucleotide exchange factor SEC2)
- YKU80 (ATP-dependent DNA helicase YKU80)
- RSC2 (Rsc2p)
- INO80 (chromatin-remodeling ATPase INO80)
- HMO1 (Hmo1p)
- UBP6 (ubiquitin-specific protease UBP6)
- TRA1 (histone acetyltransferase TRA1)
- RVB2 (RuvB family ATP-dependent DNA helicase reptin)
- ARF1 (Arf family GTPase ARF1)
- RSC3 (Rsc3p)
- RXT2 (Rxt2p)
- RPS3 (40S ribosomal protein uS3 RPS3)
- RPO31 (DNA-directed RNA polymerase III core subunit RPO31)
- RPT6 (proteasome regulatory particle base subunit RPT6)
- PMR1 (Ca(2+)/Mn(2+)-transporting P-type ATPase PMR1)
- IES5 (Ies5p)
- MLH1 (mismatch repair ATPase MLH1)
- CTI6 (Cti6p)
- SWI3 (Swi3p)
- DPB4 (DNA polymerase epsilon noncatalytic subunit)
- RSC30 (Rsc30p)
- SWI1 (Swi1p)
- IOC3 (Ioc3p)
- YCS4 (condensin subunit YCS4)
- PSA1 (mannose-1-phosphate guanylyltransferase)
- CHD1 (chromatin-remodeling ATPase CHD1)
- CKA2 (casein kinase 2 catalytic subunit CKA2)
- VPS1 (dynamin-like GTPase VPS1)
- HTA2 (histone H2A)
- ECM16 (ATP-dependent RNA helicase ECM16)
- RPS14B (40S ribosomal protein uS11 RPS14B)
- KTR6 (putative mannosyltransferase)
- ARP7 (Arp7p)
- UBC7 (E2 ubiquitin-conjugating protein UBC7)
- VID22 (Vid22p)
- STH1 (RSC chromatin remodeling complex ATPase subunit STH1)
- EAF3 (Eaf3p)
- ARF3 (Arf family GTPase ARF3)
- RCO1 (Rco1p)
- ATP1 (F1F0 ATP synthase subunit alpha)
- REB1 (DNA-binding protein REB1)
- SEC53 (phosphomannomutase SEC53)
- HHF1 (histone H4)
- SNF12 (Snf12p)
- SNF5 (Snf5p)
- BRO1 (Bro1p)
- IES3 (Ies3p)
- SNF6 (Snf6p)
- UME1 (Ume1p)
- YKU70 (ATP-dependent DNA helicase YKU70)
- DPB2 (DNA polymerase epsilon noncatalytic subunit)
- RET1 (DNA-directed RNA polymerase III core subunit RET1)
- ARP4 (Arp4p)
- NPL6 (Npl6p)
- TUP1 (chromatin-silencing transcriptional regulator TUP1)
- HTB1 (histone H2B)
- SPT15 (TATA-binding protein)
- EPL1 (Epl1p)

Set: ABF2
